GO term: regulation of regulatory T cell differentiation
Species: Macaca mulatta
Database: Gene Ontology annotations
Description: Any process that modulates the frequency, rate or extent of differentiation of regulatory T cells.
Identifier: GO:0045589
Synonyms: regulation of regulatory T lymphocyte differentiation; regulation of regulatory T-cell differentiation; regulation of regulatory T-lymphocyte differentiation; regulation of suppressor T cell differentiation; regulation of suppressor T lymphocyte differentiation; regulation of suppressor T-cell differentiation
Parent terms: is a regulation of T cell differentiation
Regulates: regulates regulatory T cell differentiation
Child terms with annotated genes: regulation of CD4-positive, CD25-positive, alpha-beta regulatory T cell differentiation (3); negative regulation of regulatory T cell differentiation (4); positive regulation of regulatory T cell differentiation (13)
Aspect: biological process
Evidence codes: IBA biological aspect of ancestor

Genes annotated directly (1):
- FANCA (FA complementation group A): involved in, IBA

Further genes annotated to more specific terms (18):
IRF1 FOXP3 KAT5 KLHL25 LAG3 IL4I1 MAMU-DRA CTLA4 SOCS1 VSIR TGFB1 AMBRA1 KCNK18 MDK BCL6 FOXO3 CD46 DUSP10
